Organism: Arabidopsis thaliana
Source: Gene Ontology annotations
Aspect: cellular component
Evidence codes: IBA biological aspect of ancestor; IDA direct assay; IPI physical interaction

Genes annotated directly (11):
- AT5G22210 (aspartyl/glutamyl-tRNA (Asn/Gln) amidotransferase subunit B): is active in, IPI with FTSH12, FtsHi1 PMID:39197452
- AT5G59500 (protein C-terminal S-isoprenylcysteine carboxyl O-methyltransferase): is active in, IPI with FTSH12, FtsHi1 PMID:39197452
- EMB1923 (embryo defective 1923): is active in, IPI with FTSH12, FtsHi1 PMID:39197452
- EMB2083 (AAA-type ATPase family protein): part of, IDA PMID:30309901
- emb2458 (FtsH extracellular protease family): part of, IDA PMID:30309901
- emb2737 (embryo defective 2737): is active in, IPI with FTSH12, FtsHi1 PMID:39197452
- EMB3144 (AAA-type ATPase family protein): part of, IDA PMID:30309901
- FTSH12 (FTSH protease 12): part of, IDA PMID:30309901
- FtsHi1 (FtsH extracellular protease family): part of, IDA PMID:30309901
- MDH (malate dehydrogenase): part of, IDA PMID:30309901
- ycf2: part of, IDA PMID:30309901; IBA

GO term: Ycf2/FtsHi complex
A protein complex located in the chloroplast inner membrane and facing the stroma that is associated with the chloroplast inner membrane translocase complex and provides the ATPase motor activity to drive import of proteins into the chloroplast stroma.
Identifier: GO:0062091
Synonyms: TIC complex associated chloroplast protein import motor
Parent terms: is a ATPase complex
